Organism: Drosophila melanogaster
Source: Gene Ontology annotations
Aspect: cellular component
Evidence codes: IBA biological aspect of ancestor; IDA direct assay

Genes annotated directly (10):
- Det (Deterin): located in, IDA PMID:21865602; IDA PMID:24255106
- feo (fascetto): is active in, IBA
- Incenp (Inner centromere protein): located in, IDA PMID:21865602
- Klp67A (Kinesin-like protein at 67A): is active in, IBA | located in, IDA PMID:15958489
- Moe (Moesin): located in, IDA PMID:18283112
- pav (pavarotti): located in, IDA PMID:15958489; IDA PMID:26659188
- polo (polo): located in, IDA PMID:17046997
- sip2 (septin interacting protein 2): colocalizes with, IDA PMID:30726162
- Slik (Sterile20-like kinase): located in, IDA PMID:18283112
- sofe (sister of feo): is active in, IBA

GO term: mitotic spindle midzone
The area in the center of the anaphase spindle consisting of microtubules, microtubule bundling factors and kinesin motors where the spindle microtubules from opposite poles overlap in an antiparallel manner.
Identifier: GO:1990023
Parent terms: is a spindle midzone; part of mitotic spindle
